# ZNF682 (zinc finger protein 682)

Organism: Homo sapiens
Source: ChEA3 tissue library, breast
Content: genes co-expressed with the factor in samples of this tissue

Co-expressed genes (300):
ZNF43, ZNF93, ZNF736, ZNF681, ZNF606, ZNF700, ZNF714, ZNF84, ZNF780B, CEP295, ZNF738, MYEF2, ZNF83, ZNF799, ZNF433, MON2, ZNF117, ZNF763, ZNF160, CFAP44, ZBTB37, ZNF100, ATAD2B, ZNF761, ZNF254,
PCDHA10, GOLGA2P5, ZNF525, ZMYM2, ZNF680, P2RX4, POLE, ZNF138, ZMAT1, BRWD1, SYCP2, ZNF443, ZNF429, TAPT1, ZYG11A, TTC3, ZNF417, ZNF195, ZNF107, ZNF85, ZNF140, DMTF1, ZNF875, ZNF239, ZNF440,
ZNF141, ZNF558, ZFP14, ZNF253, PARP6, ZNF765, POLI, RP11-176H8.1, ZNF571, RAB3IP, DDHD1, GEN1, ZNF789, ZNF518A, LDLRAD4, ZNF480, ARSG, STRBP, CCDC162P, MTA3, RP11-43F13.1, ZNF98, RP11-496H1.1, SLC25A16, FAM111A,
ZNF701, ICA1, SPICE1, RP11-139F4.2, PAXBP1, RANBP17, MAPKAPK5, UBN2, ATF7IP2, DZIP3, HAUS3, SLC35A3, RP11-313J2.1, SS18L1, PDXDC2P, TTC14, IFT122, ZNF266, TRIM45, PATJ, LRIG2, AC024560.3, MDM4, AFG3L1P, ZNF528,
SCAI, ZNF793, NSUN7, ZNF726, TPM3P9, ZNF785, GABPB2, IQCK, ZNF251, ZNF605, TDRD5, ZNF292, AC026348.1, ZNF280D, CPSF6, TTC6, ZFP30, PHC3, UVSSA, ARID2, PHIP, REL, CCDC14, BDH1, NDUFAF6,
THAP6, RP11-33B1.1, EP400P1, ANAPC7, RP11-124L9.1, ZNF544, EPM2AIP1, AL354822.1, ZNF439, LCORL, NBPF19, ZNF823, RP11-1023L17.1, TAF1, STK36, RASEF, ERVK3-1, ENOSF1, MPV17L, ZNF713, TIGD1, MYO5C, ARHGAP8, IQANK1, BNIP3P40,
POGZ, NPIPB4, ZNF566, SENP6, ZBTB35, THOC1, ZNF564, CHFR, MSI2, SANBR, DGKH, VPS13B, SPEF2, ZNF14, ATP6V0A2, ZNF623, CASP8AP2, BPTF, SPATS2, CCNT2, ZDHHC21, RP11-479F13.1, ZNF730, CEP350, CTD-2245F17.3,
TBC1D30, NPHP3, TMEM67, INTS8, ZNF841, NVL, TBCK, TPR, ZNF124, CTD-2026D20.3, ZNF486, ZNF776, KMT2A, CCDC170, GTF2IRD2B, CSAD, TYW5, ZNF250, ZNF708, WDR5B, RP11-526D8.7, WDR73, ZNF506, RP11-15E18.5, N4BP2L2,
ZNF625, CREB3L4, POU5F2, ARID4B, ZNF816, NBPF12, NPNT, DPY19L3, SUDS3, HELB, UBE2Q2P2, CHD6, TSGA10, LRRC37A2, KLHL35, CCDC30, USP32P2, DOP1B, TRPM7, ADAM20, STX16-NPEPL1, TNRC6A, ANAPC5, ACTR3C, ZNF675,
SYNE4, GPR160, TIMM9P2, MTERF2, ZNF91, ZNF37BP, CEP43, ANAPC4, STAG3L3, FBXO15, MSH5, NKTR, AKAP5, DIP2A, ZNF529, GK5, ZNF778, OCLN, PAAF1, MYB, BMS1P1, DNAJC22, AC097721.1, USP32P1, NOPCHAP1,
RPAP2, RNF115, TOGARAM1, TRAF5, POLR2J3, EFHC1, PRPF3, DELEC1, RBM12B, PCGF3, ZNF814, ZNF737, ODR4, OR8D1, ZNG1E, AGAP6, SREK1, PHF2P2, RP11-124L9.2, ZNF839, ZNF850, CHD7, TRIM60P18, PEX1, DCP2,
NPFFR1, TIA1, TMEM116, PLCB1, SCAF11, TMEM161B, FANCD2, ZNF430, CTPS2, ZNF616, NINL, POLR2J2, CCDC159, ALG13, PGBD2, KHDC4, CNOT2, RAB11FIP4, ZNF329, RBM39, POLQ, RP11-3K24.3, ZNF432, ABHD11, FRK
